hermaphrodite(WBbt:0007849)
Caenorhabditis elegans, WormEnrichr library Anatomic Associations WormBase 2018

Set type: genes associated with an anatomical structure

Genes (1081):
ceh-88, mlp-1, msp-50, ant-1.1, ect-2, gck-3, cat-1, alg-1, hlh-3, unc-53, nurf-1, ZK829.7, ell-1, spe-44, fshr-1, C17E4.2, dmd-7, jun-1, epn-1, msp-70, unc-115, zfp-2, nas-7, sup-9, vps-25,
asna-1, msp-24, nhr-67, bir-1, sup-29, vps-18, ephx-1, unc-15, ergi-3, nex-1, drp-1, egl-44, set-17, unc-32, tag-52, glb-12, bed-3, hlh-11, T12D8.9, nhr-58, pat-12, fln-2, msp-48, rev-1, eat-17,
cogc-3, vab-1, ehbp-1, vha-1, pat-6, scav-3, srf-3, egg-6, unc-73, lpin-1, hsp-25, rab-10, tag-348, ccm-3, nmy-2, cpg-1, dnpp-1, mab-5, reps-1, vps-22, ins-13, C18B2.3, plk-1, syg-2, ptps-1,
unc-112, src-2, myo-3, eat-16, stha-3, mec-15, wee-1.3, fos-1, bkip-1, nas-32, apx-1, lag-1, vha-2, zmp-2, fkh-9, egl-36, nhr-40, lat-1, miz-1, cdh-3, pix-1, R04F11.5, skr-1, msp-52, mir-71,
gpa-16, ger-1, nhr-6, egl-13, mlc-1, C46H11.6, pfn-1, rab-7, ifb-1, nas-27, zig-6, skr-5, rsu-1, smf-1, goa-1, pcm-1, rnf-121, lfe-2, R12E2.11, did-2, pkn-1, bus-18, nhr-208, puf-8, ceh-12,
R01E6.5, pat-3, usp-46, ant-1.4, rha-1, gst-30, gsr-1, act-4, cpl-1, mes-6, paqr-1, pfn-2, pfd-3, ddl-1, scm-1, fln-1, msp-57, zig-3, ari-1.1, unc-50, cgef-1, uev-1, lin-18, aqp-8, vrk-1,
rhgf-1, phy-3, inx-9, pan-1, mir-53, mua-3, cul-2, ngat-1, mir-237, acs-20, ser-7, ceh-45, nog-1, exc-5, nab-1, msp-47, pmr-1, lgg-2, abtm-1, unc-9, nlp-27, acr-14, cyd-1, orai-1, vig-1,
unc-94, hut-1, ldb-1, mapk-15, hmg-5, lnkn-1, dyb-1, ins-27, T04A6.1, oga-1, dbd-13, acy-1, unc-93, cccp-1, unc-97, arf-1, bec-1, ZK632.12, dct-1, set-1, elo-6, dlc-3, zyg-12, dgn-1, nlp-15,
prkl-1, cah-3, glb-10, cox-6C, hda-1, ufm-1, ddb-1, clh-6, sft-4, tat-4, let-526, exc-4, rbx-1, ctn-1, crml-1, pen-2, tni-1, sup-33, ddo-3, clec-199, cah-4, glb-14, magu-4, F42A8.1, unc-40,
msp-42, msp-81, kcc-1, trpa-1, nape-2, hmgr-1, sgcb-1, sup-28, rig-4, sqv-7, num-1, msp-63, rcq-5, che-14, egli-1, nhr-18, ins-22, molo-1, prdx-2, madd-2, glb-1, rad-23, odr-10, sgca-1, top-1,
cgt-3, stn-2, smim-14, nhr-213, ztf-2, cyb-1, cnb-1, hgrs-1, syg-1, nemp-1, madd-3, djr-1.2, cdkr-3, inx-10, ced-3, gpa-10, wnk-1, cah-2, magi-1, nfyb-1, nra-4, puf-9, npr-16, nhr-91, ztf-3,
T14B1.1, clhm-1, tns-1, hsp-16.2, skp-1, unc-22, unc-57, fasn-1, dhs-5, aak-2, flcn-1, tiam-1, acr-8, tag-123, tyr-2, rsbp-1, egl-4, cca-1, fahd-1, sup-21, pes-8, mai-1, gas-1, ttm-1, pkc-3,
vps-13A, daf-28, lin-10, oma-2, adt-1, sta-2, sel-2, pst-2, mtm-1, ugt-29, mlc-3, lim-9, nfyc-1, far-3, tyra-3, gid-8, asd-1, msp-56, unc-63, rab-6.2, aakg-4, snt-1, tba-6, mpk-1, nhr-60,
skat-1, gap-2, rhy-1, unc-7, anmt-1, eat-6, pxn-2, msp-38, sulp-7, inx-5, mab-23, msp-113, gei-8, K05B2.2, daf-18, ife-2, M60.6, lin-14, msp-59, gly-18, rig-6, rab-6.1, mec-8, fozi-1, crh-2,
tsp-17, unc-44, egl-18, abce-1, mboa-7, gpa-14, nono-1, cul-5, phy-2, unc-68, gld-2, slo-1, lgc-34, msp-61, apa-2, trx-2, daf-9, nlp-24, pat-4, flp-11, vav-1, snf-12, wdr-5.1, zipt-7.1, nhr-62,
nstp-4, pat-10, rbc-1, ifa-1, nkcc-1, msp-60, cnnm-1, octr-1, msp-64, cmk-1, unc-129, atf-8, cpn-3, unc-3, nhr-46, sma-3, ina-1, tbb-2, shn-1, tmie-1, sth-1, tni-3, ncx-2, ZK795.3, kca-1,
D2007.1, eri-1, unc-84, mig-22, kin-29, duxl-1, snf-6, sdc-3, unc-103, arf-5, C01G6.4, blmp-1, unc-98, swt-3, aipr-1, nhr-76, msp-54, ppk-3, dhhc-10, sem-2, unc-120, daf-19, gon-14, glb-26, mcp-1,
hex-2, sec-10, srp-6, doxa-1, elt-1, grl-25, jph-1, pag-3, par-1, nhr-47, apm-3, vha-4, msp-49, sup-24, eak-7, iff-2, akt-2, sqv-1, osm-11, msp-36, dhs-21, tth-1, glr-5, frk-1, vbh-1,
clec-64, ace-1, chhy-1, glb-9, crh-1, rab-35, bcat-1, unc-80, ins-5, pmk-2, lin-8, ins-4, ptc-3, sup-7, mir-1022, ifa-4, par-3, unc-87, nhr-41, ntc-1, vab-7, pas-5, elc-1, snr-5, wts-1,
unc-71, lin-54, atx-3, mex-3, ceh-13, mir-80, F36A2.7, srap-1, ser-1, T22C1.6, F55H12.4, sqv-4, lim-8, atg-4.2, wwp-1, drr-2, nsf-1, nkb-1, sacm-1L, hsp-4, adt-2, ptp-2, plc-3, pdhk-2, mif-3,
cri-2, unc-4, let-711, T28B8.1, ceh-48, trxr-2, pmpl-1, nhr-85, tat-3, unc-89, rin-1, ckk-1, nlp-9, csc-1, amx-2, inx-14, pept-2, dyc-1, let-607, F44B9.2, cas-1, msp-10, sdz-12, eaf-1, C35E7.4,
hsp-43, dhhc-4, bli-4, cdc-25.1, nlp-20, toca-2, riok-1, sur-7, fli-1, numr-2, srgp-1, tsp-21, akt-1, cst-1, ser-4, ser-5, egl-47, acs-3, mex-1, pop-1, shc-1, gos-28, myrf-1, lir-3, rfp-1,
cdc-25.3, ztf-6, nape-1, fox-1, rabi-1, hbl-1, ncr-2, paqr-3, msp-58, mfap-1, nas-9, ins-15, msp-45, ccch-1, ztf-16, sygl-1, fkh-6, uig-1, smn-1, tra-3, mps-1, cdh-4, clh-2, crp-1, glb-13,
unc-43, rer-1, W09C5.1, clec-223, T15B7.15, etr-1, mig-38, cho-1, vps-32.1, ida-1, upp-1, utx-1, nhr-178, F42A10.5, mec-6, seu-1, ing-3, ife-4, lim-7, msp-31, ins-36, dnj-11, deps-1, unc-62, igcm-3,
gpa-9, msp-46, chpf-2, ins-10, T10B11.6, K09A9.6, catp-6, dock-11, spas-1, lin-39, dre-1, meg-3, ins-34, cysl-1, elp-1, msp-152, let-2, msp-76, let-721, sydn-1, rme-8, islo-1, nlp-19, ret-1, rsf-1,
rbpl-1, arrd-15, dys-1, smp-1, tbb-4, kin-10, mir-58.1, rund-1, alg-2, oma-1, cwn-1, arg-1, cdk-4, unc-60, hmg-1.1, dna-2, pnc-1, ubc-25, mtm-9, clp-1, fbxl-4, trd-1, elpc-3, him-3, grk-2,
glo-4, F37H8.5, dmd-6, lep-2, pqn-57, bar-1, C41D11.3, tat-2, nas-39, col-130, cbpl-1, mig-14, nfi-1, dop-4, msp-3, mir-52, R12C12.6, dma-1, rnp-8, pat-2, ins-11, mrg-1, B0507.1, nud-2, msp-53,
mau-2, mls-1, K10C3.4, csq-1, sma-9, bus-2, dnj-27, egl-5, exo-3, sup-37, lin-12, cnx-1, ipp-5, pqn-21, ncs-4, sup-26, dpy-31, coq-8, frh-1, acc-4, set-18, nhr-57, T07F8.4, ins-18, inx-12,
eol-1, hlh-30, cth-2, nlp-7, F08D12.7, clh-3, inx-8, zyx-1, twf-2, acn-1, F47B8.8, pad-2, cacn-1, aakg-5, daf-12, ttr-51, yop-1, peb-1, nlp-3, adr-1, zig-7, T03G6.3, ZK899.2, cdc-25.2, ins-28,
lam-3, C46G7.2, elpc-1, plr-1, dnj-1, zip-4, sri-19, ndx-1, acr-2, acp-2, apm-1, cdc-42, vit-2, nra-2, ipla-1, chup-1, snap-29, cuti-1, lin-29, aph-2, fntb-1, msp-74, vps-33.1, ubc-6, folt-1,
ceh-83, mbk-2, let-4, mir-67, ins-8, shl-1, dve-1, F36D3.4, unc-95, adm-4, nlp-13, mrpl-18, ten-1, ceh-2, frpr-18, msp-71, plc-1, kgb-1, lin-11, exoc-7, ost-1, R02E4.1, ccr-4, mnk-1, C06A5.8,
sod-3, nhr-207, lrk-1, ceh-20, kin-32, inx-3, seb-2, kcnl-2, msp-65, spv-1, msp-72, ins-21, msp-77, lin-3, F13B12.1, ceh-39, clh-1, egg-5, nck-1, abts-1, sem-4, nhx-8, irk-1, ppfr-1, clp-7,
scpl-1, cdc-48.1, lit-1, dab-1, hst-3.2, msp-41, nhr-22, msp-62, mfb-1, egg-4, gem-1, aldo-1, mett-10, msp-55, ins-17, aakb-1, egl-26, cah-5, msp-37, rpn-10, msp-79, ceh-24, hmbx-1, dlc-1, sti-1,
klf-3, mom-5, nhr-48, cwc-15, mab-7, arf-6, pfd-5, amph-1, ser-3, gly-13, daf-41, hmg-20, Y56A3A.7, vps-2, rme-6, cnnm-3, let-413, F26A3.7, far-2, nmr-1, apn-1, nhr-132, inx-13, cpz-1, nas-19,
pcs-1, ubq-2, sca-1, R07G3.8, ssp-19, yap-1, sup-17, sra-13, zig-12, ins-35, xrn-1, rtfo-1, hrpc-1, unc-45, sex-1, cyp-31A3, nlp-5, sam-10, hlh-29, nhr-23, msp-33, unc-17, cgt-2, tsp-15, sup-10,
mif-2, tba-9, lin-4, ebax-1, vab-23, ins-7, apl-1, nfya-2, kcc-2, F41C3.2, lin-17, zfp-1, pptr-1, drl-1, stim-1, dpy-22, cul-4, unc-64, aakg-3, W06H8.6, let-7, toh-1, ceh-85, unc-23, dsh-1,
pfd-1, let-381, ZK813.3, mom-2, txdc-9, R07E5.7, ubc-16, tag-77, nas-36, C29F5.1, sra-11, vha-5, msp-29, pos-1, pfd-6, pitr-1, air-2, egl-15, rga-2, gsa-1, msp-51, teg-1, msp-32, sel-10, lgc-55,
pak-1, nhr-71, egl-2, mnm-2, T01C3.3, mir-84, aipl-1, fbxa-64, K08C9.2, daf-16, pha-4, dpy-23, smf-3, hst-3.1, ins-1, let-60, rme-2, lsm-6, pink-1, trp-1, rncs-1, nekl-3, sup-34, nucb-1, epi-1,
haf-3, rcan-1, cdf-1, trxr-1, lin-31, lin-41, itr-1, ceh-18, col-19, ace-3, cct-7, ced-1, vang-1, lis-1, csb-1, abcf-3, ins-3, pxn-1, sms-1, vps-33.2, unc-36, stn-1, msp-19, dmd-10, gpb-2,
baz-2, lst-1, dhs-31, dyn-1, msp-78, ins-12, dig-1, gly-3, nhr-206, gcn-1, hex-5, vha-19, puf-5, fbl-1, tmem-184, nas-37, exc-6, plp-1, vps-36, W05F2.4, slo-2, ptl-1, unc-54, spn-4, alx-1,
hen-1, mlc-2, flh-2, sup-18, nas-23, hil-1, zfh-2, bicd-1, vps-52, fhod-1, nlp-18, fkh-7, jud-4, pal-1, gon-1, hlh-2, atf-6, sid-5, rgs-2, tre-4, gap-3, pacs-1, prmt-1, bli-5, ppk-1,
itx-1, gid-1, gras-1, unc-27, lips-7, glb-20, ceh-79, sdn-1, gnrr-1, memo-1, rict-1, unc-78, F44A2.3, msp-142, eel-1, ags-3, snf-11, rhr-2, sqv-5, mpz-1, emb-9, C06G1.1, vha-7, anc-1, png-1,
numr-1, cyld-1, nfya-1, unc-1, kal-1, cct-2, cnp-3, K12H6.12, smo-1, bath-42, ccdc-55, unc-31, efl-2, rnp-9, nid-1, slc-5A12, T01H3.3, tax-6, evl-20, C08E3.13, kin-19, ubxn-3, msp-40, hgo-1, ncr-1,
lev-11, sup-5, nca-2, lin-66, ceh-14, lgg-1
